nucleotide-excision repair factor 3 complex
Macaca mulatta, Gene Ontology annotations

One of several protein complexes involved in nucleotide-excision repair; possesses endodeoxynuclease and DNA helicase activities. In S. cerevisiae, it is composed of Rad2p and the core TFIIH-Ssl2p complex (core TFIIH is composed of Rad3p, Tfb1p, Tfb2p, Ssl1p, Tfb4p and Tfb5p. Note that Ssl2p is also called Rad25p).

Identifier: GO:0000112
Synonyms: NEF3 complex
Parent terms: is a nucleotide-excision repair complex
Aspect: cellular component
Evidence codes: IBA biological aspect of ancestor

Genes annotated directly (2):
- BIVM (basic, immunoglobulin-like variable motif containing): part of, IBA
- ERCC3 (ERCC excision repair 3, TFIIH core complex helicase subunit): part of, IBA
